Phenotype: resistance to chemicals: decreased (micafungin)
Species: Candida albicans SC5314
Database: Candida Genome Database phenotype annotations
Parent terms: is a resistance to chemicals: decreased

Genes whose perturbation gives this phenotype (12):
- CDC14 (phosphoprotein phosphatase): null, homozygous diploid, classical genetics, 20 ng/ml PMID:36876065; reduction of function, homozygous diploid, classical genetics, 50 ng/ml PMID:36876065
- CMP1 (calcineurin catalytic subunit A): null, homozygous diploid, classical genetics, micafungin treatment is fungicidal PMID:19649312
- CNB1 (calcineurin regulatory subunit B): null, homozygous diploid, classical genetics, micafungin treatment is fungicidal PMID:19649312
- CRZ1 (DNA-binding transcription factor): null, homozygous diploid, classical genetics PMID:19649312
- FAA4 (long-chain fatty acid-CoA ligase): null, homozygous diploid, classical genetics PMID:28942495
- HSP90 (Hsp90 family chaperone): repressible, heterozygous diploid, classical genetics, micafungin treatment is fungicidal PMID:19649312
- PTC1 (type 2C protein phosphatase): null, homozygous diploid, classical genetics PMID:18708562
- RIM101 (alkaline-responsive transcriptional regulator): null, homozygous diploid, classical genetics PMID:17005841
- RTT109 (H3 histone acetyltransferase): null, homozygous diploid, classical genetics, growth partially restored by the addition of antioxidants (25 mM N-acetyl-L-cysteine or vitamin C) PMID:20601951
- SNF7 (ESCRT-III subunit protein): null, homozygous diploid, classical genetics PMID:17005841
- TOR1 (phosphatidylinositol kinase-related protein kinase): reduction of function, heterozygous diploid, classical genetics, repressing conditions (+doxycycline) PMID:35687592
- VPS28 (ESCRT-I subunit protein): null, homozygous diploid, classical genetics PMID:17005841
